retinal dehydrogenase (NAD+) activity
Aspergillus nidulans FGSC A4, Gene Ontology annotations

Catalysis of the reaction: retinal + NAD+ + H2O = retinoate + NADH. Acts on both 11-trans and 13-cis forms of retinal.

Identifier: GO:0001758
Parent terms: is a aldehyde dehydrogenase (NAD+) activity
Aspect: molecular function
Evidence codes: IEA electronic annotation

Genes annotated directly (1):
- ANIA_09034 (aldehyde dehydrogenase ALDH): enables, IEA
